Gene set: Chromosome 5 trisomy 5p
Species: Homo sapiens
Database: Enrichr library Rare Diseases AutoRIF ARCHS4 Predictions
Set type: genes associated with a disease
Resource: https://amp.pharm.mssm.edu/geneshot/

Genes (200):
ABL1, ACACA, ACLY, ACTN1, ACTN4, ADAM9, AFAP1, AFF4, AHNAK, AHNAK2, AKT1, ANKRD52, ANLN, AP2B1, AP3D1, APP, ARFGEF2, ARHGAP21, ARHGAP35, ARHGEF12, ASCC3, ATRN, BCAR1, BLTP2, BPNT2,
CALR, CAMSAP2, CANX, CAPN2, CDC42BPB, CDC50A, CENPB, CEP170B, CHD4, CHST3, CLTC, CNOT1, CNOT12, COPG1, CPD, CRIM1, CSRP1, CTNNA1, CTNND1, CYFIP1, DAG1, DDB1, DLG1, DNAJC5, DOCK1,
DST, DVL1, DYNC1H1, ECPAS, EFR3A, EIF3B, EIF4G1, EMC1, EPHA2, ESYT2, FAM120A, FAM168A, FAM168B, FAT1, FLII, GALNT2, GANAB, GBF1, GCN1, GLUD1, GNB1, GNG12, GPC1, GPR107, GTF3C1,
HDLBP, HECTD1, HERC2, HMGXB3, HTT, HUWE1, HYOU1, ICE1, ICMT, INPPL1, INTS1, IPO7, ITGA3, ITGAV, ITGB1, ITPR3, KDM5C, KIF13A, KIF1C, KIF5B, KIRREL1, KLC2, LAMB1, LAMC1, LARP1,
LMNA, LMNB2, LMTK2, LRRC59, LSS, MACF1, MAP4, MED13, MEGF8, MICAL2, MLEC, MPRIP, MTCL2, MTOR, MYH9, MYO1C, MYOF, NACC1, NACC2, NCKAP1, NDST1, NFE2L1, NIBAN2, NOMO1, NOMO2,
NOP9, NOTCH2, NUMA1, OSMR, PANK3, PCNX3, PDXK, PFKP, PIEZO1, PIP5K1A, PKM, PLCG2, PLEC, PLXNA1, PLXNB2, PRKDC, PRPF8, PRRC2A, PRRC2B, PTK7, PTPN11, PTPRK, PVR, RAB11FIP5, RAD23B,
RALGAPB, RNF169, RRBP1, SACS, SBF1, SCRIB, SCRN1, SEC16A, SEC61A1, SETD7, SH3BP4, SHC1, SLC12A4, SLC39A7, SLC4A2, SLK, SMG5, SORT1, SPTAN1, SPTBN1, SPTBN2, SREBF2, SUPT6H, SURF4, TAOK2,
TBC1D9B, TCF20, TEAD1, TM9SF3, TMEM63B, TNFRSF12A, TNPO1, TNPO2, TRIO, TRIP12, TRRAP, TXNRD1, UBE3C, UBQLN1, UBR4, UGGT1, UPF1, USP5, VCP, WDFY3, YWHAG, ZC3H7B, ZDHHC5, ZFP91, ZNF664
